TWIST2 (twist family bHLH transcription factor 2)
Homo sapiens, ChEA3 tissue library, fibroblast

Content: genes co-expressed with the factor in samples of this tissue

Co-expressed genes (300):
ADAM33, FBLN2, TMEM119, VASN, ADM, ADGRA2, JDP2, CTDSP1, METRNL, NFATC4, NFIX, TNFSF12, ZCCHC24, CSF1, SLIT3, GAS1, ST6GALNAC6, MRC2, UBXN6, FBLN1, COL16A1, MXRA5, CD81, SRC, CNOT12,
ZNF358, IGFBP4, COL6A2, LAMB2, OSBPL5, TTC7A, CUEDC1, AEBP1, C1RL, RAB3IL1, NUCB1, RECK, IL1R1, MTSS2, EMILIN2, RXRA, KANK2, C1R, IRX2-DT, SNX9, DAAM2, CTSZ, STAT6, IRX5, LRRN4CL,
CERCAM, PAM, PODN, LOXL4, TNRC18, PRRX2, FBLN5, COL6A1, CD248, THBS2, MGAT1, SECTM1, ADGRD1, MXRA8, PDGFRB, BOC, COLEC12, MLLT1, PLPP3, PNMA8B, EVA1B, CACNA1C, ZBTB47, GRINA, LAMP1,
MMP2, LOXL1, EVC, RARG, VSIR, MYO1D, CBX7, ZNF395, FKBP9, H6PD, SORBS3, TRIOBP, CALHM2, FAM20C, SBNO2, ADRA2A, MRGPRF, PCOLCE, MME, LY6E, TIMP2, MASP1, S100A4, COL1A2, ALDH3B1,
HDAC7, ADCY3, VSTM4, TNS2, SLC66A2, ADAMTSL4, ANXA11, ANPEP, RIN3, RAB11FIP3, OPLAH, SNX33, DPP7, AHRR, PGRMC1, PLEKHM2, WIPF1, TGFBR3, ACVRL1, LMCD1, TNFRSF1A, ACE, MYO1C, B3GNT9, NAGLU,
ZBTB7A, CITED2, ARHGEF25, CYB5R3, CPXM2, ATP8B2, VGLL3, FBLN7, PLCD3, RNH1, PLXND1, CYBRD1, ZNF865, CTSF, VDR, KCNK2, CDC42EP5, SVEP1, BMPER, CD68, CRTAP, TFE3, CALCOCO1, CEBPB, MOXD1,
LMNA, TBC1D17, LRP1, TLE5, EFEMP2, CTDSP2, NUMBL, ALPK2, WDTC1, ISLR, CTDNEP1, BRI3, PIP5K1C, TRIM8, CBLN3, ANGPTL2, NTN1, SIRPA, DRAM1, TRIP6, SOD3, IRS2, RP11-958N24.1, GLIS2, BTBD2,
MKX, DNM1, CPZ, KCTD11, CNTNAP1, SYDE1, LRP10, IRX1, HOMER3, CD99, FAM20A, SLC49A3, ACKR4, LYNX1, SNX1, TMEM240, LTBP3, ARHGEF40, LAYN, EML3, PCDHGC3, CLEC11A, ABCA2, AC138969.4, TWIST1,
MBD2, SSC5D, RCN3, CTIF, EHD2, HDAC5, ENPP2, MAN2B2, PLEKHO2, DMPK, PKD1P1, FOXL2, MAN2B1, CEMIP, CTSB, TMEM200B, TPCN1, TMEM43, FBXW5, COL8A2, CRAT, RCAN2, ZBTB4, SDF4, SLC2A4RG,
PTK7, HSD3B7, CXCL12, SSBP4, CYTH3, GHDC, SIX5, YPEL3, IER5L, TAFA5, IDUA, TSPAN4, SHOX2, PRRX1, PODNL1, PLBD2, RARA, NATD1, FBXL7, ZHX3, F10, SWAP70, HTRA1, WIZ, NDST1,
ADAMTS2, GAA, CD99L2, ABHD17A, PXDC1, CLIP3, EHBP1L1, PDE4A, KCNK15, LRP3, RPS6KA2, LZTS2, TMEM250, C1S, PTGFR, GJD3, OAF, FOSL2, FYN, LAMA4, BAHCC1, EPS8L2, PRELP, CSNK1G2, DNAJB2,
NIPAL2, ARID5A, SASH1, HOXA11, PCDHGB7, UNC93B1, PML, ARAP1, VEGFB, C8orf82, C6orf89, TMEM204, RING1, SELENON, NOP53, OSR2, HIC1, RBCK1, EHBP1, ZDHHC8, APLP2, HOXC6, USF2, KCNIP3, THY1
